MP_DECREASED_SUSCEPTIBILITY_TO_XENOBIOTIC_INDUCED_MORBIDITY_MORTALITY
Mus musculus, MSigDB 2026.2.Mm, Mammalian Phenotype Ontology

increase in the amount of a compound foreign to living organisms required to cause death or diseased state

Exact source: MP:0009767

Members (37):
A4galt, Ace, Ahr, Apba3, Babam1, Casp4, Cat, Ccl2, Clec4d, Clec4e, Creb3l3, Cyp1a1, Cyp2e1, Dnase1, Drd1, Drd2, Fcer1g, Fcmr, Gnaz, Il33, Insr, Kdm1a, Map3k8, Mgst2, Mmp9,
Mtdh, Npy1r, Oprm1, Peli1, Pik3cb, Rassf5, Serpine1, Slco1b2, Sostdc1, Tnfrsf14, Tnfrsf1a, Zdhhc9
